Organism: Candidozyma auris
Source: Gene Ontology annotations
Aspect: cellular component
Evidence codes: IEA electronic annotation

Genes annotated directly: part of, IEA (4):
B9J08_001877, B9J08_004843, CJI97_000547, CJI97_003369

Further genes annotated to more specific terms (5):
B9J08_003055, B9J08_003432, B9J08_003294, B9J08_002327, B9J08_003944

GO term: eukaryotic translation initiation factor 3 complex
A complex of several polypeptides that plays at least two important roles in protein synthesis: First, eIF3 binds to the 40S ribosome and facilitates loading of the Met-tRNA/eIF2.GTP ternary complex to form the 43S preinitiation complex. Subsequently, eIF3 apparently assists eIF4 in recruiting mRNAs to the 43S complex. The eIF3 complex contains five conserved core subunits, and may contain several additional proteins; the non-core subunits are thought to mediate association of the complex with specific sets of mRNAs.
Identifier: GO:0005852
Synonyms: eIF-3; eIF3
Parent terms: is a protein-containing complex; part of cytoplasm
Child terms with annotated genes: eukaryotic translation initiation factor 3 complex, eIF3e (6); eukaryotic translation initiation factor 3 complex, eIF3m (6)
